# Recurrent viral infection

Organism: Homo sapiens
Source: Enrichr library DisGeNET
Set type: genes associated with a disease
Resource: https://www.disgenet.org

Genes (19):
ADA CD8A CIITA DCLRE1C DOCK8 EPG5 GATA2 IL2RA MAGT1 MALT1 MCM4 PNP RAG1 RAG2 RFX5 RFXANK RFXAP STK4 TYK2
